# acireductone synthase activity

Organism: Homo sapiens
Source: Gene Ontology annotations
Aspect: molecular function
Evidence codes: IBA biological aspect of ancestor; IDA direct assay; IEA electronic annotation

Catalysis of the reactions:5-methylsulfanyl-2,3-dioxopentyl phosphate + H2O = 1,2-dihydroxy-5-(methylsulfanyl)pent-1-en-3-one + phosphate.

Genes annotated directly (1):
- ENOPH1 (enolase-phosphatase 1): enables, IDA PMID:15843022; IEA; IBA

Identifier: GO:0043874
Parent terms: is a phosphatase activity
